Organism: Homo sapiens
Source: miEAA, GO Annotations indirect mature

microRNAs (1):
- hsa-miR-124-3p

microRNA set: protein polyglycylation (GO:0018094)
